diphosphoinositol polyphosphate catabolic process
Sus scrofa, Gene Ontology annotations

The chemical reactions and pathways resulting in the breakdown of a diphosphoinositol polyphosphate, 1,2,3,4,5,6-cyclohexanehexol with one or more diphosphate groups and multiple monophosphate groups attached.

Identifier: GO:0071544
Synonyms: diphosphoinositol polyphosphate breakdown; diphosphoinositol polyphosphate catabolism; diphosphoinositol polyphosphate degradation
Parent terms: is a diphosphoinositol polyphosphate metabolic process; is a inositol phosphate catabolic process
Aspect: biological process
Evidence codes: IBA biological aspect of ancestor

Genes annotated directly (2):
- NUDT4 (nudix hydrolase 4): involved in, IBA
- F1RUK3: involved in, IBA
